# Chst15

Organism: Mus musculus
Source: miEAA, NPInter mature

microRNAs (2):
mmu-miR-425-3p, mmu-miR-489-3p
